HP_TYPE_2_MUSCLE_FIBER_ATROPHY
Homo sapiens, MSigDB 2026.2.Hs, Human Phenotype Ontology

Type 2 muscle fiber atrophy. Atrophy (wasting) affecting primary type 2 muscle fibers. This feature in general can only be observed on muscle biopsy. [https://orcid.org/0000-0002-0736-9199]

Exact source: HP:0003554

Members (23):
ALG14 CASQ1 CHAT CHRNA1 CHRNE CNBP COL13A1 COLQ GFPT1 GYS1 HSPB8 LAMB2 LPIN1 MT-CO1 MT-CO3 MUSK OBSCN ORAI1 PNPT1 SARS2 SPTBN4 STIM1 UNC13A
